# MP:0012183 decreased paraxial mesoderm size

Organism: Mus musculus
Source: Enrichr library MGI Mammalian Phenotype 2017
Set type: genes associated with a phenotype

Genes (9):
- Nup133 (nucleoporin 133)
- Fgfr1 (fibroblast growth factor receptor 1)
- Prkar1a (protein kinase, cAMP dependent regulatory, type I, alpha)
- Exoc4 (exocyst complex component 4)
- Epb41l5 (erythrocyte membrane protein band 4.1 like 5)
- Poglut1 (protein O-glucosyltransferase 1)
- Mixl1 (Mix paired-like homeobox)
- THUMPD3-AS1
- Ddx11 (DEAD/H box helicase 11)
